Organic anion transporter E (SLCO4A1)
Therapeutic Target Database, literature-reported target

Gene: SLCO4A1
Synonyms: Solute carrier organic anion transporter family member 4A1; Solute carrier family 21 member 12; Sodium-independent organic anion transporter E; SLC21A12; POAT; Organic anion-transporting polypeptide E; Organic anion transporter polypeptide-related protein 1; OATPRP1; OATPE; OATP4A1; OATP1; OATP-RP1; OATP-E; Colon organic anion transporter
Function: Mediates the Na(+)-independent transport of organic anions such as the thyroid hormones T3 (triiodo-L-thyronine), T4 (thyroxine) and rT3, and of estrone-3-sulfate and taurocholate.

Drugs by highest clinical status
Investigative: [3H]estrone-3-sulphate (modulator)
